Organism: Homo sapiens
Source: ChEA3 tissue library, all tissues
Content: genes co-expressed with the factor in samples of this tissue

Co-expressed genes (300):
EDNRA, DLC1, WIF1, FBN1, LAMC1, FSTL1, DDR2, COL5A1, CCDC80, KIRREL1, EFEMP2, ADGRA2, FBLN2, LAMA2, LAMA4, PDGFRB, NID1, RASL12, CD248, FN1, LAMB1, PCOLCE, EHD2, TWIST2, CYTH3,
COL6A1, CDH11, FRMD6, CAV1, ADAM33, MXRA8, LAMB2, ALDH1L2, ADAMTS1, EVC, KANK2, COL16A1, ADAMTS2, TIMP2, PEAR1, MRC2, CAVIN1, IRS4, IGFBP4, VASN, ABL1, SLIT3, TWIST1, RECK, MMP2,
PARVA, GNG12, TRAM2, FKBP10, LTBP2, LOXL2, HEG1, PRRX1, NTN4, AHNAK2, CRIM1, ITGBL1, COL6A2, CLIC4, TRIO, KLHL15, LOXL1, CLMP, FBLN5, SERPINH1, SETD7, LOX, ITGB1, ITGA1, SASH1,
THBS1, TEAD1, NID2, VEGFC, EXT1, MYOF, COL5A2, COL12A1, PODN, MRGPRF, PCDHGA12, SYDE1, FBLN1, FERMT2, CALU, NEK7, BMP1, NFATC4, CEMIP, CALD1, TGFB2, COL6A3, COL1A1, CD109, ADAM9,
RCN3, OR4F3, SACS, MYO1C, CRTAP, FEM1B, FZD1, GPX8, RP11-631M21.7, SPARC, GAS6, JCAD, COL3A1, UBR4, LTBP1, DCN, MARVELD1, OSR2, UAP1, SMAD6, FOXF2, LGALS1, SLC38A11, LRRC59, HDLBP,
QSOX1, EPS8, IGFBP6, SNX9, NR2F2, NUP205, TPM4, TGFBI, NDST1, SRPX, GREM1, NIBAN2, SCARF2, ITGA11, SLC12A4, KIF13A, CD151, TSPAN9, PRKDC, RAB11FIP5, VCL, ABI3BP, COPZ2, ATP2B4, ARHGAP29,
ALPK2, CPED1, PTGFR, FKBP9, CKAP4, PRRX2, PLOD1, FOXD1, EMILIN1, ALDH1A2, HTRA1, MYL9, SEMA5A, TNXB, CAPN2, STARD13, MTOR, SERPINE1, PAMR1, SIX1, FOXC2, IFNWP19, GPER1, ANKRD52, C1R,
SH3PXD2A, AMOTL1, PXDN, COL1A2, EPB41L2, STC2, FOXC1, BDKRB2, GALNT5, RPS6KA2, LRP1, ACTN4, ACTN1, SHC1, UBA2, NOP56, CDC42BPB, PTPN14, SNX33, PDE8A, KCNJ8, DAB2, RP6-24A23.6, POGLUT3, PTK7,
RGS5, TUBB6, ERCC6, CCN1, FLNA, CYBRD1, URB1, MYH6, OSMR, TMEM119, LMNA, ADAMTSL1, THSD4, MPRIP, THBS2, FGF7, SEC24D, PCDHGB5, GALNT10, DOCK1, PTX3, RRAS, AFAP1, LTBP4, IPO7,
P3H3, AC090094.1, TWSG1, LAYN, BDNF, ICMT, SVEP1, RP11-536C10.12, TNFRSF11B, CTIF, ACKR4, TPM2, RACGAP1, MYO1B, MXRA7, PRC1, HUWE1, NT5E, LPAR1, VGLL3, COL4A2, XPOT, GLT8D2, PRAME, BAG2,
UBE3C, GAS1, PCDH18, PPFIBP1, RAB23, AJUBA, ITIH5, HOXD10, EFEMP1, OR4N2, ANXA5, ZCCHC24, CTB-51E13.1, POFUT1, FGF2, SMAD3, SNAI2, WNT5B, PALM2AKAP2, CCN2, RAI14, FAM114A1, ZFP91, LIMA1, OSR1,
MAP4, MAPK1, SMTN, MAGEC1, ZNF711, MFAP5, KDELR3, MYLK, ADAMTS6, ANTXR1, THY1, POFUT2, TGFB1I1, USP53, PXDC1, TMTC1, PVR, ISLR, PDGFRA, AMIGO2, SNED1, EXT2, LMO7, ATP2A2, PTGIS

Transcription factor: TBX18 (T-box transcription factor 18)
